Organism: Caenorhabditis elegans
Source: WormEnrichr library GO Biological Process GeneRIF
Set type: genes linked to the term through PubMed papers that mention both

Genes (54):
ain-1 amph-1 apa-2 apl-1 apn-1 aps-2 arx-7 atfs-1 atg-16.1 atg-16.2 bec-1 ced-10 ced-8 cnt-1 dnj-27 dpy-23 dyn-1 eff-1 egl-4 ehs-1 elt-2 exc-9 exo-3 exoc-7 exoc-8
fcho-1 fmo-2 glr-1 hlh-30 hpk-1 hsf-1 klf-1 klf-3 klp-4 lipl-4 mir-60 mtm-3 ncap-1 nhr-49 nhr-62 rab-10 rab-5 rab-6.2 rabx-5 rpl-37A skn-1 sma-10 sma-6 tald-1 tbc-2
unc-41 vps-33.1 vps-33.2 xbp-1

Gene set: regulation of endocytosis (GO:0030100)
